trans-Cyclohexane-1,2-diol
Homo sapiens, Probes & Drugs

Targets (4):
- CA3 (carbonic anhydrase 3): biochemical pActivity 5.37
- CA6 (carbonic anhydrase 6): biochemical pActivity 4.12
- CA2 (carbonic anhydrase 2): biochemical pActivity 5.33
- CA4 (carbonic anhydrase 4): biochemical pActivity 4.73
